# TRPM7 (transient receptor potential cation channel subfamily M member 7)

Organism: Homo sapiens
Source: KEA3, mentha library
Content: binding partners from mentha

Interacting proteins (21):
- HDAC1 (histone deacetylase 1)
- ARL15 (ARF like GTPase 15)
- TEX28P2 (TEX28 pseudogene 2)
- H3-4 (H3.4 histone, cluster member)
- LAMP1 (lysosome associated membrane protein 1)
- VAPA (VAMP associated protein A)
- MYH9 (myosin heavy chain 9)
- MYH14 (myosin heavy chain 14)
- ZACN (zinc activated ion channel)
- RAB7A (RAB7A, member RAS oncogene family)
- MBP (myelin basic protein)
- CANX (calnexin)
- PLCB1 (phospholipase C beta 1)
- MYH10 (myosin heavy chain 10)
- SNAP29 (synaptosome associated protein 29)
- PLCB3 (phospholipase C beta 3)
- NEURL4 (neuralized E3 ubiquitin protein ligase 4)
- PLCG1 (phospholipase C gamma 1)
- TCTN3 (tectonic family member 3)
- TRPM7 (transient receptor potential cation channel subfamily M member 7)
- PLCB2 (phospholipase C beta 2)
